Cell type: Epithelial cell, Colorectum, Colorectal Cancer
Species: Homo sapiens
Database: CellMarker 2.0
Cell Ontology: CL:0000066
Papers: TTPAL Promotes Colorectal Tumorigenesis by Stabilizing TRIP6 to Activate Wnt/β-Catenin Signaling. Cancer research 2019 (PMID 31018940) | Single-Cell-Derived Primary Rectal Carcinoma Cell Lines Reflect Intratumor Heterogeneity Associated with Treatment Response. Clinical cancer research : an official journal of the American Association for 2020 (PMID 32253233) | Overexpression of transposable elements is associated with immune evasion and poor outcome in colorectal cancer. European journal of cancer (Oxford, England : 1990) 2021 (PMID 34492588) | Integrating single-cell datasets with ambiguous batch information by incorporating molecular network features. Briefings in bioinformatics 2021 (PMID 34553223)
Tissue: Colorectum
Condition: Colorectal Cancer

Marker genes (7):
- CD3D (CD3 delta subunit of T-cell receptor complex): experiment (PMID 34553223)
- CLDN4 (claudin 4): experiment (PMID 34553223)
- CLDN7 (claudin 7): experiment (PMID 31018940)
- E-cadherin: experiment (PMID 31018940)
- EPCAM (epithelial cell adhesion molecule): experiment (PMID 34492588, 34553223)
- KRT20 (keratin 20): reported as CK20; experiment (PMID 32253233)
- NCOA7 (nuclear receptor coactivator 7): experiment (PMID 34553223)
